Relations of Homo sapiens LCN15 in curated interaction databases, through Pathway Commons

LCN15 interacts with ALKBH2 (IntAct/BioGRID) [PMID 26186194, 28514442, 33961781]; ARID3A (IntAct/BioGRID) [PMID 28514442, 33961781]; ATG4A (IntAct/BioGRID) [PMID 26186194, 28514442, 33961781]; DIS3L (IntAct/BioGRID) [PMID 26186194, 28514442, 33961781]; MEOX2 (BioGRID) [PMID 32296183]; MYO9B (BioGRID) [PMID 26186194]; NUDT15 (IntAct/BioGRID) [PMID 26186194, 28514442, 33961781]; OXLD1 (BioGRID) [PMID 33961781]; POTEF (IntAct/BioGRID) [PMID 28514442, 33961781]; SETX (BioGRID) [PMID 26186194]; WDR54 (IntAct/BioGRID) [PMID 28514442].